Organism: Rattus norvegicus
Source: Gene Ontology annotations
Aspect: molecular function
Evidence codes: IBA biological aspect of ancestor

Genes annotated directly (2):
- Slc35d1 (solute carrier family 35 member D1): enables, IBA
- Slc35d2 (solute carrier family 35 member D2): enables, IBA

GO term: UDP-N-acetylgalactosamine transmembrane transporter activity
Enables the transfer of a N-acetylgalactosamine from one side of a membrane to the other. N-acetylgalactosamine is a substance composed of N-acetylgalactosamine, a common structural unit of oligosaccharides, in glycosidic linkage with uridine diphosphate.
Identifier: GO:0005463
Parent terms: is a pyrimidine nucleotide-sugar transmembrane transporter activity
